Organism: Homo sapiens
Source: Gene Ontology annotations
Aspect: molecular function
Evidence codes: EXP inferred from experiment; IBA biological aspect of ancestor; IDA direct assay; IEA electronic annotation

Genes annotated directly (2):
- NSUN2 (NOP2/Sun RNA methyltransferase 2): enables, IDA PMID:22395603; IDA PMID:28418038; IDA PMID:31358969; EXP PMID:34556860; 2 more
- NSUN4 (NOP2/Sun RNA methyltransferase 4): enables, IDA PMID:39019044; IBA; IEA

GO term: mRNA (cytidine-5-)-methyltransferase activity
Catalysis of the reaction: a cytidine in mRNA + S-adenosyl-L-methionine = a 5-methylcytidine in mRNA + H+ + S-adenosyl-L-homocysteine.
Identifier: GO:0062152
Synonyms: mRNA (cytosine-5-)-methyltransferase activity
Parent terms: is a mRNA methyltransferase activity
